microRNA set: Tmem241
Species: Mus musculus
Database: miEAA, miRTarBase mature

microRNAs (14):
mmu-miR-1199-5p mmu-miR-1264-3p mmu-miR-23a-3p mmu-miR-23b-3p mmu-miR-297b-3p mmu-miR-466a-3p mmu-miR-466d-3p mmu-miR-466e-3p mmu-miR-466n-3p mmu-miR-467g mmu-miR-669f-3p mmu-miR-669m-3p mmu-miR-743a-3p mmu-miR-743b-3p
